Gene set: HNF4A-19822575-HepG2-human (part 2 of 2)
Species: Homo sapiens
Database: Harmonizome dataset ChEA Transcription Factor Binding Site Profiles
Study: PMID:19822575
Set type: transcription factor binding site profile
Association: gene-transcription factor binding site profile associations from low-throughput or high-throughput transcription factor functional studies
Measurement: association by data aggregation

Genes, continued:
MRPS35, MRTFA, MRTFB, MS4A4A, MSANTD3, MSANTD4, MSH3, MSH5, MSI2, MSL1, MSL2, MSMB, MSMO1, MSRB1, MSRB3, MST1, MT1F, MT2A, MTA3, MTAP, MTARC2, MTCL3, MTERF2, MTERF3, MTF2,
MTFR1, MTFR2, MTHFD1L, MTHFS, MTIF2, MTM1, MTMR10, MTMR11, MTMR12, MTMR3, MTMR4, MTMR7, MTMR9, MTNR1B, MTOR, MTR, MTRF1, MTRF1L, MTRR, MTSS1, MTTP, MTUS1, MTX2, MUM1, MUTYH,
MVB12B, MVK, MVP, MXD1, MXI1, MXRA7, MYADM, MYBPC1, MYBPHL, MYC, MYCBPAP, MYF6, MYH10, MYH11, MYH14, MYH4, MYH7, MYH7B, MYH9, MYLK, MYLK4, MYO10, MYO15A, MYO18A, MYO18B,
MYO1B, MYO1C, MYO1D, MYO1E, MYO3B, MYO5A, MYO5B, MYO5C, MYO7A, MYO7B, MYO9B, MYOM1, MYOM3, MYORG, MYRF, MYT1, MYT1L, N4BP1, N4BP2L2, NAA38, NAA50, NAALADL1, NACA, NACC1, NACC2,
NADK, NADK2, NAGLU, NAGPA, NAIP, NALF1, NAP1L4, NAPB, NAPEPLD, NARS2, NAT1, NAT10, NAT8, NAT9, NAV2, NAXD, NBEA, NBL1, NBPF1, NBPF10, NBR1, NCAM1, NCAPD2, NCAPG, NCAPG2,
NCBP2, NCEH1, NCK2, NCKAP1, NCKAP5, NCLN, NCMAP, NCOA2, NCOA3, NCOA4, NCOA6, NCOA7, NCOR1, NCOR2, NCR3, NCS1, NDC1, NDE1, NDEL1, NDN, NDRG2, NDRG4, NDST1, NDUFA11, NDUFA2,
NDUFAB1, NDUFAF5, NDUFB6, NDUFB7, NDUFB8, NDUFC2, NDUFS1, NDUFS5, NDUFS7, NDUFV2, NEB, NECTIN1, NECTIN2, NEDD1, NEDD4, NEDD4L, NEDD8, NEDD9, NEGR1, NEK10, NEK2, NEK3, NEK4, NEK5, NEK6,
NELL2, NEMF, NEO1, NET1, NEU1, NEU3, NEU4, NF1, NFASC, NFAT5, NFATC2, NFATC3, NFE2L2, NFIA, NFIB, NFIC, NFIX, NFKB1, NFKBIA, NFKBIZ, NFX1, NFXL1, NFYA, NFYC, NGDN,
NGEF, NHEJ1, NHERF1, NHSL3, NIBAN1, NIBAN2, NID1, NID2, NIN, NINJ1, NINJ2, NIPA2, NIPAL1, NIPAL2, NIPBL, NIPSNAP1, NIT2, NKAIN2, NKAP, NKD1, NKX2-8, NLGN4Y, NLK, NLN, NLRC4,
NLRC5, NLRP1, NLRP12, NME1, NME7, NMT2, NNMT, NOC3L, NODAL, NOL10, NOL11, NOL12, NOL4L, NOL7, NOL9, NOLC1, NOMO1, NOMO3, NONO, NOP16, NOP2, NOP53, NOP58, NOS1AP, NOSIP,
NOSTRIN, NOTCH1, NOTCH2NLA, NOX3, NOX5, NOXO1, NPAS2, NPC1, NPEPPS, NPHP1, NPHP4, NPLOC4, NPM2, NPNT, NPR2, NPRL2, NPSR1, NPTN, NQO1, NQO2, NR0B1, NR0B2, NR1D1, NR1H2, NR1H4,
NR1I2, NR1I3, NR2F1, NR2F2, NR2F6, NR3C1, NR5A1, NR5A2, NR6A1, NRAS, NRBF2, NRCAM, NRDE2, NREP, NRG2, NRL, NRM, NRP1, NRP2, NRSN1, NRSN2, NRXN2, NRXN3, NSL1, NSMCE1,
NSMCE2, NSMCE4A, NSMF, NSUN5, NSUN6, NT5C2, NT5C3A, NT5DC1, NT5DC3, NT5E, NTAN1, NTHL1, NTM, NTN1, NTN4, NUAK1, NUAK2, NUBPL, NUCKS1, NUDC, NUDCD1, NUDT13, NUDT18, NUDT19, NUDT3,
NUDT5, NUDT8, NUDT9, NUF2, NUFIP1, NUFIP2, NUGGC, NUMA1, NUMB, NUP107, NUP153, NUP155, NUP205, NUP210, NUP214, NUP35, NUP43, NUP85, NUP88, NUP93, NUP98, NXN, NXPH2, NXPH3, NYNRIN,
OAS1, OCA2, OCLN, ODAD3, ODAD4, ODC1, OGA, OGFR, OIT3, OLA1, OLFML1, OLFML3, ONECUT2, ONECUT3, OPA1, OPA3, OPN3, OPRK1, OPTN, OR1F1, OR2F1, OR5B12, OR6V1, OR8B8, OR9Q1,
ORAI3, ORC2, ORC4, ORC5, ORM1, ORM2, ORMDL3, OSBP, OSBP2, OSBPL10, OSBPL1A, OSBPL3, OSBPL6, OSBPL9, OSER1, OSGEP, OSGEPL1, OSGIN1, OTC, OTOF, OTOP1, OTUB2, OTUD4, OTUD5, OTUD7A,
OTUD7B, OTULIN, OVGP1, OXA1L, OXR1, P2RX2, P2RX7, P2RY2, P3H4, P4HA1, P4HB, PA2G4, PABPC4, PABPN1, PACRG, PACS1, PACSIN2, PACSIN3, PAF1, PAFAH1B1, PAFAH2, PAH, PAK1, PAK1IP1, PAK2,
PAK4, PAK5, PALB2, PALLD, PALM, PALM2AKAP2, PALS1, PANK1, PANK2, PANK4, PANX1, PANX2, PAPPA, PAPSS1, PAQR7, PAQR8, PARD3, PARD3B, PARD6B, PARK7, PARL, PARN, PARP12, PARP14, PARP2,
PARP4, PASD1, PATJ, PATL1, PATZ1, PAX5, PAX8, PAXBP1, PAXIP1, PBLD, PBRM1, PBX1, PC, PCBD2, PCBP1, PCCA, PCCB, PCED1B, PCGF2, PCGF3, PCGF5, PCID2, PCIF1, PCK1, PCK2,
PCLAF, PCM1, PCNX1, PCNX3, PCSK4, PCSK6, PCSK9, PCTP, PCYOX1, PCYT1A, PCYT2, PDCD10, PDE11A, PDE12, PDE1A, PDE1C, PDE3A, PDE3B, PDE4B, PDE4D, PDE4DIP, PDE5A, PDE6C, PDE6D, PDE6G,
PDE7A, PDE8A, PDE8B, PDE9A, PDF, PDGFB, PDGFRB, PDGFRL, PDHX, PDIA5, PDILT, PDK2, PDLIM1, PDLIM2, PDLIM3, PDLIM5, PDPK1, PDPR, PDS5A, PDSS1, PDSS2, PDXDC1, PDXK, PDXP, PDZD2,
PDZD7, PDZD8, PDZK1, PDZK1IP1, PDZRN3, PEAK1, PEBP1, PEBP4, PECAM1, PECR, PEF1, PELI1, PELI2, PELO, PEMT, PEPD, PER2, PERP, PES1, PEX1, PEX11G, PEX12, PEX14, PEX26, PEX5,
PEX6, PEX7, PFDN1, PFDN4, PFDN5, PFKFB2, PFN3, PGAP1, PGAP3, PGC, PGF, PGGT1B, PGLYRP2, PGM1, PGM2L1, PGM5, PGPEP1, PGRMC2, PGS1, PHACTR1, PHACTR2, PHACTR3, PHACTR4, PHAF1, PHB1,
PHB2, PHC2, PHETA1, PHEX, PHF10, PHF12, PHF13, PHF14, PHF20, PHF20L1, PHF21A, PHF3, PHF5A, PHF8, PHGDH, PHKB, PHKG2, PHLPP1, PHLPP2, PHRF1, PHYH, PHYHD1, PHYHIP, PHYHIPL, PI4K2A,
PI4KA, PIAS1, PIAS2, PIBF1, PICALM, PID1, PIF1, PIGF, PIGL, PIGN, PIGP, PIGU, PIGV, PIH1D1, PIH1D2, PIK3AP1, PIK3C2B, PIK3CB, PIK3CD, PIK3IP1, PIK3R1, PIK3R2, PIKFYVE, PIM1, PIM3,
PIN4, PINK1, PINX1, PIP4K2A, PIP4K2B, PIP5K1B, PIP5K1C, PIPOX, PITHD1, PITPNC1, PITPNM2, PITX3, PIWIL2, PKD1, PKD1L1, PKD2, PKD2L1, PKD2L2, PKDCC, PKDREJ, PKHD1, PKHD1L1, PKIB, PKIG, PKLR,
PKMYT1, PKP2, PKP4, PLA2G12B, PLA2G1B, PLA2G2A, PLA2G2E, PLA2G4C, PLA2G7, PLAAT3, PLCB1, PLCB3, PLCD3, PLCE1, PLCG2, PLCH1, PLCXD2, PLD1, PLEKHA2, PLEKHA5, PLEKHA6, PLEKHA7, PLEKHA8P1, PLEKHB1, PLEKHB2,
PLEKHF2, PLEKHG1, PLEKHG2, PLEKHG3, PLEKHG5, PLEKHG6, PLEKHH2, PLEKHJ1, PLEKHM2, PLEKHM3, PLEKHS1, PLG, PLIN1, PLIN3, PLIN4, PLIN5, PLK1, PLK2, PLLP, PLOD1, PLOD2, PLOD3, PLPP1, PLPP3, PLPPR1,
PLSCR3, PLSCR4, PLTP, PLXDC1, PLXNA2, PLXNA4, PLXNB1, PLXNB2, PLXNC1, PLXND1, PMF1, PMFBP1, PMM1, PMM2, PMS1, PMVK, PNISR, PNKD, PNOC, PNPLA3, PNPO, PNPT1, PNRC1, POC1A, POC1B,
PODN, POFUT1, POLA1, POLB, POLD2, POLD3, POLD4, POLDIP3, POLG2, POLL, POLN, POLR1B, POLR1C, POLR1D, POLR1H, POLR2C, POLR2D, POLR2E, POLR2I, POLR3A, POLR3B, POLR3E, POLR3GL, POLR3H, POLRMT,
POM121, POMGNT1, PON2, POPDC2, POR, PORCN, POT1, POU2AF1, POU2AF2, POU2F1, POU6F2, PPA1, PPA2, PPAN-P2RY11, PPARA, PPARD, PPARG, PPARGC1A, PPARGC1B, PPCDC, PPEF2, PPFIA1, PPFIBP1, PPFIBP2, PPIG,
PPIH, PPIL1, PPIL2, PPIL3, PPIL4, PPL, PPM1D, PPM1E, PPM1G, PPM1H, PPM1L, PPP1CC, PPP1R10, PPP1R11, PPP1R12A, PPP1R13L, PPP1R14A, PPP1R16B, PPP1R1A, PPP1R1B, PPP1R1C, PPP1R2, PPP1R21, PPP1R27, PPP1R35,
PPP1R9A, PPP2CA, PPP2CB, PPP2R2A, PPP2R2B, PPP2R2C, PPP2R3C, PPP2R5B, PPP2R5E, PPP3CA, PPP4C, PPP4R1, PPP4R2, PPP4R3A, PPP4R3B, PPP4R4, PPP6C, PPP6R2, PPP6R3, PPRC1, PPTC7, PRAG1, PRAP1, PRCC, PRDM10,
PRDM16, PRDM5, PRDX1, PRDX3, PRDX6, PRELID3B, PREX1, PRG2, PRIM1, PRIM2, PRKAA1, PRKAA2, PRKAB2, PRKAG2, PRKAR1A, PRKAR1B, PRKAR2A, PRKCA, PRKCD, PRKCE, PRKCI, PRKCZ, PRKDC, PRKG1, PRKN,
PRLR, PRM3, PRMT5, PRND, PROC, PROCA1, PROCR, PRODH2, PROM1, PRORP, PROSER2, PROX1, PROZ, PRPF18, PRPF19, PRPF4, PRPF40A, PRPF6, PRPSAP1, PRPSAP2, PRR13, PRR14, PRR15L, PRR23E, PRR4,
PRR5, PRRG4, PRRT2, PRSS3, PRSS48, PRSS8, PRUNE2, PRXL2A, PSAP, PSAT1, PSD4, PSEN1, PSMA1, PSMA3, PSMA5, PSMA6, PSMB10, PSMB4, PSMB5, PSMB7, PSMC1, PSMC3IP, PSMD1, PSMD3, PSMD4,
PSMD7, PSME1, PSME3IP1, PSMF1, PSORS1C3, PSTPIP1, PSTPIP2, PTAFR, PTAR1, PTBP1, PTBP2, PTBP3, PTCD2, PTCHD4, PTF1A, PTGDR2, PTGDS, PTGES2, PTGES3, PTGFRN, PTGR1, PTGR2, PTGR3, PTK2, PTK2B,
PTK7, PTMS, PTP4A1, PTP4A2, PTPN1, PTPN11, PTPN12, PTPN14, PTPN23, PTPN4, PTPRA, PTPRF, PTPRG, PTPRH, PTPRJ, PTPRK, PTPRM, PTPRN, PTPRN2, PTPRO, PTPRR, PTPRS, PTPRT, PTPRU, PTRH2,
PTS, PTTG1IP, PUDP, PUF60, PUM1, PUM2, PUM3, PUS10, PUS3, PVR, PWP1, PXDC1, PXK, PXMP4, PXN, PXYLP1, PYCARD, PYGL, PYM1, PYY, QKI, QNG1, QPCTL, QPRT, QRICH1,
QRSL1, R3HCC1L, R3HDM1, RAB10, RAB11A, RAB11B, RAB11FIP3, RAB11FIP4, RAB11FIP5, RAB13, RAB14, RAB17, RAB1A, RAB27A, RAB2B, RAB30, RAB31, RAB32, RAB35, RAB36, RAB37, RAB3B, RAB3C, RAB3GAP1, RAB3IL1,
RAB40B, RAB42, RAB43, RAB4A, RAB5C, RAB5IF, RAB6A, RAB7A, RABEP1, RABEP2, RABEPK, RABGAP1, RABGAP1L, RABGEF1, RABGGTB, RACGAP1, RACK1, RAD1, RAD18, RAD50, RAD51B, RAD54L2, RAF1, RAG2, RAI1,
RAI14, RALB, RALBP1, RALGAPA1, RALGAPA2, RALGAPB, RALGPS1, RALGPS2, RALY, RAMP1, RAN, RANBP10, RANBP2, RANBP3, RANBP9, RANGAP1, RAP1A, RAP1GAP, RAP1GDS1, RAP2C, RAPGEF1, RAPGEF2, RAPGEF3, RAPGEF4, RAPGEF5,
RAPGEF6, RAPGEFL1, RAPSN, RARA, RARS1, RARS2, RASA1, RASAL2, RASEF, RASGRF1, RASGRF2, RASL12, RASSF10, RASSF3, RASSF4, RASSF5, RASSF6, RAVER1, RB1, RB1CC1, RBBP5, RBBP8NL, RBBP9, RBCK1, RBFOX2,
RBIS, RBKS, RBL1, RBL2, RBM12B, RBM14, RBM15, RBM19, RBM20, RBM22, RBM23, RBM25, RBM26, RBM27, RBM28, RBM3, RBM33, RBM39, RBM41, RBM42, RBM44, RBM47, RBM4B, RBMS1, RBMS3,
RBP4, RBP5, RBPJ, RBPMS, RBSN, RC3H2, RCAN1, RCAN3, RCBTB1, RCC1, RCC2, RCL1, RCN1, RCOR1, RCOR2, RDH16, RDX, RECQL5, REEP1, REG4, RELA, RELCH, RELL1, RELN, RENBP,
REP15, REPS1, RERE, REV1, REV3L, REXO4, RFC1, RFC3, RFC4, RFFL, RFNG, RFT1, RFTN1, RFTN2, RFX1, RFX4, RFX6, RFX7, RGL1, RGMB, RGN, RGP1, RGS12, RGS22, RGS3,
RGS9, RHBDL2, RHBDL3, RHBG, RHCE, RHEB, RHEX, RHO, RHOA, RHOBTB2, RHOBTB3, RHOC, RHOF, RHOH, RHOQ, RHPN2, RIC8B, RIGI, RILPL1, RILPL2, RIN2, RIN3, RIOK3, RIPK1, RIPK4,
RIPOR2, RIPOR3, RLN3, RMDN3, RMI2, RMND1, RNASE13, RNASE8, RNASEH2C, RNASET2, RND1, RNF10, RNF103, RNF114, RNF115, RNF121, RNF126, RNF128, RNF13, RNF135, RNF14, RNF144A, RNF144B, RNF146, RNF149,
RNF152, RNF157, RNF168, RNF169, RNF181, RNF185, RNF19A, RNF19B, RNF216, RNF220, RNF32, RNF38, RNF4, RNF40, RNF41, RNF43, RNF44, RNF7, RNF8, RNGTT, RNPC3, RNPEP, ROBO1, ROBO2, ROCK2,
ROMO1, ROR2, RORA, RORC, ROS1, RPA2, RPA3, RPE, RPF1, RPGRIP1L, RPH3AL, RPIA, RPL10A, RPL18, RPL23, RPL26, RPL27, RPL27A, RPL29, RPL32, RPL34, RPL37, RPL38, RPL41, RPL6,
RPP30, RPP40, RPRD1B, RPRD2, RPRML, RPS11, RPS12, RPS14, RPS15, RPS15A, RPS16, RPS19, RPS2, RPS20, RPS21, RPS25, RPS26, RPS3, RPS3A, RPS4Y1, RPS6, RPS6KA1, RPS6KA3, RPS6KB2, RPS6KC1,
RPS7, RPSA, RRAGD, RRAS, RRBP1, RREB1, RRP12, RRP7A, RRS1, RSBN1L, RSF1, RSPH14, RSRC1, RTCB, RTEL1, RTF2, RTKN, RTL3, RTL8C, RTN3, RTN4, RTN4IP1, RTN4RL1, RTN4RL2, RTTN,
RUFY2, RUFY3, RUNDC3A, RUNX1, RUNX3, RUSF1, RUVBL1, RWDD1, RWDD2B, RWDD3, RXRA, RYK, S100A13, S100A16, S100P, SAA1, SAA4, SACK1A, SACK1B, SACK1E, SACK1H, SAE1, SAFB2, SALL2, SALL4,
SAMD1, SAMD14, SAMD4A, SAMD4B, SAMD8, SAMHD1, SAMTOR, SANBR, SAP130, SAP30L, SAR1B, SARDH, SART1, SART3, SASH1, SASH3, SASS6, SAT2, SAXO4, SAXO6, SBF2, SCAF11, SCAI, SCAMP2, SCAMP4,
SCAND1, SCAND3, SCAP, SCAPER, SCARA3, SCARA5, SCARB1, SCARB2, SCD, SCFD1, SCFD2, SCGB2A2, SCGN, SCIMP, SCIN, SCLT1, SCLY, SCMH1, SCML4, SCN1B, SCN3A, SCN7A, SCN8A, SCN9A, SCNN1A,
SCO2, SCOC, SCP2, SCRN3, SCTR, SCUBE1, SCYL1, SCYL3, SDAD1, SDC1, SDC2, SDC3, SDC4, SDCBP2, SDK1, SDR39U1, SDR9C7, SEBOX, SEC11C, SEC13, SEC14L1, SEC14L2, SEC14L4, SEC16B, SEC22B,
SEC23A, SEC23B, SEC24A, SEC24C, SEC24D, SEC31A, SEC61A2, SEC63, SECISBP2, SECTM1, SEH1L, SEL1L, SELENBP1, SELENOI, SELENON, SELENOP, SEM1, SEMA3A, SEMA3B, SEMA3F, SEMA4B, SEMA4G, SEMA6A, SEMA6C, SEMA7A,
SENP1, SENP5, SEPHS2, SEPSECS, SEPTIN4, SERAC1, SERGEF, SERINC2, SERINC3, SERINC5, SERP1, SERPINA1, SERPINA10, SERPINA11, SERPINA12, SERPINA5, SERPINA6, SERPINA7, SERPINA9, SERPINB1, SERPINB6, SERPINC1, SERPINE1, SERPINF1, SERPINF2,
SERPINI1, SERPINI2, SERTAD2, SESN1, SESN2, SESTD1, SETBP1, SETD1A, SETD2, SETD4, SETD5, SETDB2, SETX, SEZ6, SEZ6L, SEZ6L2, SF3A3, SF3B5, SF3B6, SFI1, SFPQ, SFRP1, SFRP4, SFSWAP, SFT2D2,
SFXN1, SFXN5, SGCA, SGCD, SGCE, SGIP1, SGK2, SGK3, SGMS1, SGPL1, SGTA, SH2B1, SH2D3A, SH2D4A, SH3BGRL2, SH3BP2, SH3BP4, SH3D19, SH3GL1, SH3KBP1, SH3PXD2A, SH3PXD2B, SH3RF1, SH3RF2, SH3RF3,
SH3TC1, SH3YL1, SHANK2, SHANK3, SHARPIN, SHB, SHC1, SHC2, SHC4, SHE, SHF, SHFL, SHH, SHISA5, SHISAL2A, SHLD1, SHLD2, SHOC2, SHPK, SHPRH, SHROOM3, SHTN1, SIAH2, SIDT1, SIGLEC8,
SIK2, SIKE1, SIL1, SIM2, SIMC1, SIN3A, SIPA1L1, SIPA1L3, SIRAL2, SIRPG, SIRT1, SIRT2, SIRT4, SIRT5, SIRT7, SIVA1, SKA2, SKAP1, SKAP2, SKI, SKIC2, SKIDA1, SKP2, SLA2, SLC10A1,
SLC12A3, SLC12A7, SLC12A9, SLC13A3, SLC13A5, SLC16A10, SLC16A14, SLC16A3, SLC16A4, SLC16A5, SLC16A9, SLC17A1, SLC17A2, SLC17A3, SLC17A4, SLC17A5, SLC17A8, SLC17A9, SLC19A1, SLC19A2, SLC19A3, SLC19A4P, SLC1A2, SLC1A3, SLC1A4,
SLC1A7, SLC20A1, SLC20A2, SLC22A1, SLC22A11, SLC22A2, SLC22A23, SLC22A25, SLC22A3, SLC22A7, SLC22A9, SLC23A1, SLC23A2, SLC24A4, SLC25A11, SLC25A12, SLC25A13, SLC25A15, SLC25A16, SLC25A17, SLC25A19, SLC25A20, SLC25A21, SLC25A25, SLC25A26,
SLC25A29, SLC25A33, SLC25A37, SLC25A38, SLC25A42, SLC25A43, SLC25A44, SLC25A45, SLC25A5, SLC25A51, SLC25A6, SLC26A2, SLC26A3, SLC26A5, SLC26A8, SLC27A2, SLC27A5, SLC28A1, SLC28A2, SLC29A3, SLC29A4, SLC2A1, SLC2A13, SLC2A14, SLC2A2,
SLC2A9, SLC30A1, SLC30A10, SLC30A4, SLC30A6, SLC33A1, SLC34A1, SLC35A2, SLC35A3, SLC35B1, SLC35B4, SLC35D2, SLC35D4, SLC35F3, SLC36A1, SLC37A1, SLC38A1, SLC38A11, SLC38A2, SLC38A3, SLC38A4, SLC38A7, SLC38A9, SLC39A11, SLC39A14,
SLC39A7, SLC39A9, SLC40A1, SLC41A3, SLC43A1, SLC43A2, SLC43A3, SLC44A1, SLC44A2, SLC44A3, SLC45A1, SLC45A2, SLC45A3, SLC45A4, SLC46A1, SLC47A1, SLC47A2, SLC4A11, SLC4A1AP, SLC4A3, SLC51B, SLC5A10, SLC5A11, SLC5A2, SLC5A6,
SLC5A9, SLC66A2, SLC66A3, SLC67A2, SLC68A1, SLC6A1, SLC6A11, SLC6A12, SLC6A13, SLC6A4, SLC6A9, SLC7A10, SLC7A11, SLC7A13, SLC7A14, SLC7A5, SLC7A6, SLC7A7, SLC7A9, SLC8A3, SLC9A8, SLC9B2, SLCO1A2, SLCO2B1, SLCO4A1,
SLF2, SLFNL1, SLIT1, SLIT3, SLMAP, SLX4, SLX4IP, SMAD2, SMAD3, SMAD4, SMAD6, SMAD7, SMAP1, SMAP2, SMARCA1, SMARCA4, SMARCAL1, SMARCD2, SMC3, SMCO4, SMG1, SMG5, SMG6, SMG7, SMG8,
SMIM11, SMIM12, SMIM14, SMIM8, SMO, SMOC1, SMOX, SMPD3, SMPDL3A, SMPDL3B, SMPX, SMTN, SMU1, SMUG1, SMURF1, SMURF2, SMYD2, SMYD3, SMYD4, SMYD5, SNAI1, SNAI2, SNAP25, SNAPC2, SNAPC5,
SND1, SNED1, SNHG32, SNIP1, SNN, SNORC, SNRK, SNRNP200, SNRNP27, SNRPB, SNRPB2, SNRPC, SNRPD3, SNRPF, SNRPG, SNRPN, SNTB1, SNTG1, SNX10, SNX13, SNX14, SNX15, SNX16, SNX24, SNX25,
SNX29, SNX30, SNX32, SNX4, SNX5, SOAT2, SOBP, SOCS1, SOCS2, SOCS5, SOCS7, SOD2, SON, SORBS1, SORBS2, SORBS3, SORL1, SORT1, SOS1, SOWAHA, SOWAHB, SOX13, SOX5, SOX6, SOX9,
SP1, SP100, SP2, SP3, SP5, SPAG16, SPAG17, SPAG8, SPAG9, SPARCL1, SPATA13, SPATA2, SPATA21, SPATA25, SPATA9, SPATS1, SPATS2, SPC25, SPDYC, SPECC1L, SPEF1, SPEN, SPG11, SPG21, SPG7,
SPHK1, SPIDR, SPIN1, SPINK1, SPINT4, SPIRE1, SPIRE2, SPMAP1, SPMIP2, SPNS3, SPOCK2, SPOCK3, SPON1, SPOPL, SPPL2A, SPPL3, SPR, SPRED2, SPRY4, SPRYD7, SPSB1, SPTAN1, SPTBN1, SPTBN2, SPTBN4,
SPTLC3, SPTSSA, SQSTM1, SRARP, SRBD1, SRC, SRCIN1, SRD5A3, SREBF1, SREK1IP1, SRGAP1, SRGAP3, SRP14, SRP19, SRP54, SRPK1, SRPK2, SRPRA, SRPX2, SRRT, SRSF10, SRSF4, SRSF6, SRXN1, SS18L1,
SSBP1, SSBP2, SSBP3, SSC4D, SSH2, SSR2, SSTR1, SSU72, SSUH2, ST13, ST14, ST18, ST3GAL1, ST3GAL2, ST3GAL3, ST3GAL6, ST6GAL1, ST6GALNAC1, ST7, ST8SIA3, ST8SIA6, STAB2, STAG1, STAG2, STAG3,
STAM, STAP2, STARD10, STARD13, STARD3, STARD4, STARD7, STAT1, STAT2, STAT3, STAT4, STAT5A, STAT5B, STAT6, STAU1, STAU2, STC2, STEAP2, STEAP3, STIM1, STIMATE, STK10, STK11IP, STK24, STK25,
STK3, STK35, STK38L, STK39, STK4, STK40, STKLD1, STN1, STOM, STON2, STOX1, STPG4, STRA8, STRBP, STRIP1, STRN, STRN3, STT3B, STX12, STX16, STX18, STX1B, STX3, STX4, STX5,
STX8, STXBP4, STXBP5, STXBP6, STYX, STYXL1, SUCLA2, SUCLG1, SUCLG2, SUCO, SUFU, SUGCT, SUGP1, SUGT1, SULF2, SULT1A2, SULT1B1, SULT1C2, SULT2A1, SULT2B1, SULT6B1, SUMF1, SUN1, SUN2, SUOX,
SUPT16H, SUPT3H, SUPT4H1, SUPT6H, SUPV3L1, SUSD1, SUSD5, SUSD6, SUV39H2, SV2B, SVIL, SVOP, SWT1, SYBU, SYCP2, SYCP2L, SYF2, SYMPK, SYN3, SYNC, SYNCRIP, SYNE1, SYNE3, SYNGAP1, SYNGR1,
SYNGR2, SYNJ1, SYNJ2, SYNJ2BP, SYNM, SYS1, SYT1, SYT12, SYTL3, SZRD1, TAAR9, TAB3, TACC2, TACO1, TACR1, TACR2, TADA1, TADA3, TAF1, TAF12, TAF1B, TAF1D, TAF2, TAF3, TAF4,
TAF4B, TAF6, TAF9, TAFA1, TAFA2, TAGLN3, TAL1, TAMALIN, TANC1, TANGO6, TANK, TAOK3, TAPBP, TAPT1, TARBP1, TARS1, TARS2, TASOR2, TASP1, TAT, TATDN2, TATDN3, TBC1D1, TBC1D12, TBC1D14,
TBC1D16, TBC1D19, TBC1D2, TBC1D22A, TBC1D22B, TBC1D23, TBC1D24, TBC1D2B, TBC1D4, TBC1D5, TBC1D8, TBC1D9, TBCCD1, TBCD, TBCE, TBCEL, TBKBP1, TBL1X, TBL1XR1, TBL1Y, TBP, TBPL2, TBX15, TBX4, TBXAS1,
TC2N, TCAF1, TCAIM, TCEA2, TCEA3, TCEAL8, TCEANC2, TCF7L1, TCF7L2, TCIM, TCIRG1, TCN1, TCOF1, TCP10L, TCP11L1, TCTN1, TDP2, TDRD7, TDRD9, TEAD1, TEAD4, TECPR2, TECTB, TEDC1, TEF,
TEFM, TEKT5, TENM1, TENM4, TENT4A, TENT4B, TENT5A, TEP1, TEPSIN, TERB2, TERF2, TES, TESC, TESK2, TET1, TET2, TET3, TEX14, TEX2, TEX30, TEX56P, TF, TFAP2E, TFB1M, TFDP1,
TFEB, TFIP11, TFPI, TFR2, TFRC, TGFB1I1, TGFB2, TGFB3, TGFBI, TGFBR2, TGFBR3, TGFBRAP1, TGIF1, TGM1, TGM2, TGM4, TGOLN2, THADA, THAP1, THAP12, THAP4, THAP8, THEMIS, THOC1, THOP1,
THRAP3, THRB, THRSP, THSD4, THSD7B, THTPA, THUMPD3, TIA1, TIAL1, TIAM1, TIAM2, TICAM1, TIFA, TIGD2, TIGD3, TIGD6, TIMM10, TIMM13, TIMM22, TIMM23, TIMM8B, TIMM9, TIMMDC1, TINAG, TINAGL1,
TIPARP, TIPE1, TJAP1, TJP1, TJP2, TK1, TLCD4, TLDC2, TLE1, TLE3, TLE4, TLE5, TLK1, TLK2, TLL2, TLN1, TLN2, TLR5, TLX1NB, TM4SF1, TM4SF18, TM4SF19, TM4SF4, TM4SF5, TM9SF2,
TM9SF3, TM9SF4, TMBIM6, TMC1, TMC7, TMCC1, TMCC3, TMCO1, TMCO2, TMED10, TMED2, TMED5, TMED8, TMED9, TMEFF2, TMEM101, TMEM102, TMEM105, TMEM106A, TMEM107, TMEM11, TMEM116, TMEM117, TMEM120A, TMEM120B,
TMEM123, TMEM126B, TMEM127, TMEM128, TMEM131, TMEM131L, TMEM132B, TMEM135, TMEM139, TMEM140, TMEM143, TMEM14A, TMEM150A, TMEM160, TMEM163, TMEM164, TMEM167A, TMEM167B, TMEM169, TMEM170B, TMEM177, TMEM18, TMEM181, TMEM182, TMEM183A,
TMEM186, TMEM202, TMEM209, TMEM217, TMEM219, TMEM220, TMEM230, TMEM245, TMEM250, TMEM254, TMEM255A, TMEM258, TMEM260, TMEM266, TMEM270, TMEM33, TMEM37, TMEM41A, TMEM45B, TMEM51, TMEM52, TMEM53, TMEM59, TMEM63A, TMEM63B,
TMEM69, TMEM72, TMEM74B, TMEM87A, TMEM87B, TMEM8B, TMEM94, TMIGD1, TMOD3, TMPRSS2, TMPRSS3, TMPRSS4, TMPRSS6, TMPRSS9, TMT1A, TMT1B, TMX2, TNFAIP3, TNFAIP8, TNFRSF10B, TNFRSF14, TNFRSF19, TNFRSF1A, TNFRSF8, TNFSF10,
TNFSF12, TNFSF12-TNFSF13, TNFSF4, TNIK, TNIP2, TNKS, TNKS2, TNNI3K, TNP2, TNPO2, TNPO3, TNR, TNRC18, TNRC6A, TNRC6B, TNS1, TNS2, TNS3, TNXB, TOB1, TOB2, TOGARAM1, TOLLIP, TOM1, TOM1L1,
TOM1L2, TOMM20L, TOMM22, TOMM40, TOMM70, TOP1, TOP1MT, TOP2A, TOP3B, TOP6BL, TOPBP1, TOR1AIP2, TOR1B, TOX2, TOX3, TP53, TP53INP2, TP73, TPCN1, TPD52L1, TPD52L2, TPGS1, TPH2, TPM4, TPP2,
TPRKB, TPST1, TPT1, TPX2, TRAF3, TRAF3IP2, TRAF4, TRAF7, TRAFD1, TRAIP, TRAK1, TRAK2, TRAM1, TRAM2, TRAP1, TRAPPC12, TRAPPC13, TRAPPC3, TRAPPC6B, TRAPPC8, TRAPPC9, TRDN, TREH, TREML1, TRIB1,
TRIB3, TRIM14, TRIM15, TRIM17, TRIM2, TRIM23, TRIM24, TRIM25, TRIM26, TRIM31, TRIM33, TRIM35, TRIM37, TRIM39, TRIM40, TRIM42, TRIM44, TRIM47, TRIM54, TRIM6-TRIM34, TRIM65, TRIM67, TRIM71, TRIM8, TRIO,
TRIOBP, TRIP12, TRIT1, TRMT11, TRMT2A, TRNP1, TRPM1, TRPM2, TRPM3, TRPM8, TRPV2, TRPV3, TRUB1, TRUB2, TSC22D1, TSEN2, TSGA10IP, TSHZ1, TSHZ2, TSKS, TSKU, TSLIG1, TSLIG3B, TSN, TSNARE1,
TSPAN1, TSPAN14, TSPAN3, TSPAN5, TSPAN8, TSPAN9, TSPEAR, TSPYL4, TSSC4, TSSK3, TST, TTBK1, TTC1, TTC13, TTC14, TTC17, TTC23L, TTC27, TTC3, TTC32, TTC39C, TTC6, TTC7A, TTI1, TTI2,
TTLL11, TTLL2, TTLL4, TTLL6, TTLL9, TTPA, TTR, TTYH3, TUBA1C, TUBGCP6, TUFT1, TULP2, TULP4, TUT1, TUT4, TUT7, TWF2, TXLNA, TXN, TXNDC11, TXNDC12, TXNDC16, TXNDC5, TXNL4A, TXNL4B,
TXNRD2, TYRO3, TYSND1, U2AF1, U2SURP, UACA, UAP1, UBA6, UBAC2, UBALD1, UBAP1, UBAP2, UBAP2L, UBASH3B, UBC, UBD, UBE2D3, UBE2G1, UBE2G2, UBE2H, UBE2J2, UBE2K, UBE2L6, UBE2O, UBE2R2,
UBE2T, UBE2V1, UBE2V2, UBE2W, UBE2Z, UBE3B, UBE4A, UBE4B, UBL7, UBLCP1, UBOX5, UBP1, UBQLN1, UBQLN4, UBR1, UBR2, UBR4, UBR5, UBTD1, UBTD2, UBXN2B, UBXN4, UBXN8, UCK2, UCKL1,
UCN3, UCP2, UCP3, UFC1, UFD1, UFL1, UGDH, UGGT1, UGP2, UGT1A8, UGT2A3, UGT2B10, UGT2B7, UHRF2, UIMC1, ULK4, UMPS, UNC13D, UNC5B, UNC5C, UNC5CL, UNC93A, UNC93B1, UNKL, UPB1,
UPF1, UPF2, UPK1A, UPK3A, UPP2, UQCC1, UQCC2, UQCC6, UQCR11, UQCRC1, UQCRC2, URB1, URGCP, UROC1, UROS, USF3, USH2A, USHBP1, USP10, USP13, USP18, USP2, USP24, USP25, USP30,
USP31, USP32, USP34, USP35, USP38, USP4, USP42, USP43, USP45, USP48, USP53, USP6NL, USP7, UST, UTP23, UTP3, UTRN, UTS2R, UVRAG, UXS1, VAC14, VAMP2, VAMP5, VARS2, VASP,
VAV2, VAV3, VAX1, VAX2, VCAM1, VCAN, VCL, VCPIP1, VDAC1, VDAC2, VDR, VEGFA, VEGFD, VEZF1, VEZT, VGLL4, VIL1, VIPAS39, VIRMA, VIT, VLDLR, VMO1, VMP1, VNN1, VNN3P,
VPS13A, VPS13B, VPS13C, VPS13D, VPS25, VPS26B, VPS35L, VPS37A, VPS37B, VPS37C, VPS37D, VPS45, VPS52, VPS54, VSNL1, VSTM4, VTA1, VTI1A, VWA1, VWA3B, VWA8, VWCE, VWF, WAPL, WAS,
WASF2, WASF3, WASHC3, WASL, WBP1L, WBP4, WDCP, WDFY1, WDFY2, WDFY3, WDHD1, WDR1, WDR11, WDR12, WDR18, WDR19, WDR20, WDR25, WDR33, WDR36, WDR37, WDR43, WDR45, WDR46, WDR48,
WDR59, WDR70, WDR74, WDR77, WEE1, WFDC9, WHRN, WNK1, WNK2, WNK3, WNK4, WNT3, WRAP73, WRNIP1, WSB2, WWC1, WWC2, WWC3, WWOX, WWP2, WWTR1, XAB2, XBP1, XG, XPC,
XPNPEP1, XPNPEP2, XPNPEP3, XRCC2, XRCC4, XRCC5, XRN1, XRN2, XRRA1, XTBD1, XXYLT1, XYLB, XYLT1, YAP1, YARS1, YBX1, YDJC, YEATS4, YES1, YIF1A, YIPF1, YIPF2, YIPF4, YJU2, YLPM1,
YME1L1, YOD1, YPEL2, YPEL4, YTHDF2, YWHAG, YWHAQ, YWHAZ, YY1, ZBED1, ZBED10P, ZBED4, ZBED8L, ZBTB10, ZBTB11, ZBTB16, ZBTB17, ZBTB2, ZBTB20, ZBTB32, ZBTB34, ZBTB38, ZBTB4, ZBTB40, ZBTB41,
ZBTB46, ZBTB48, ZBTB7A, ZBTB7B, ZC2HC1B, ZC3H12D, ZC3H13, ZC3H14, ZC3H15, ZC3H18, ZC3H3, ZC3H4, ZC3H6, ZC3H7A, ZC3H7B, ZC3HAV1, ZCCHC14, ZCCHC2, ZCCHC24, ZCCHC3, ZCCHC4, ZCCHC8, ZDBF2, ZDHHC14, ZDHHC18,
ZDHHC19, ZDHHC20, ZDHHC21, ZDHHC4, ZDHHC5, ZDHHC6, ZEB1, ZER1, ZFAND2A, ZFAND2B, ZFAND3, ZFAND6, ZFAT, ZFC3H1, ZFHX3, ZFP36, ZFP36L2, ZFP37, ZFPM1, ZFR, ZFX, ZFY, ZFYVE1, ZFYVE26, ZFYVE27,
ZFYVE9, ZGPAT, ZHX2, ZKSCAN1, ZKSCAN2, ZKSCAN4, ZKSCAN8, ZMAT3, ZMAT5, ZMIZ1, ZMPSTE24, ZMYND10, ZMYND12, ZMYND8, ZNF112, ZNF117, ZNF12, ZNF133, ZNF134, ZNF140, ZNF141, ZNF142, ZNF143, ZNF155, ZNF165,
ZNF169, ZNF17, ZNF184, ZNF189, ZNF19, ZNF214, ZNF217, ZNF219, ZNF22, ZNF22-AS1, ZNF221, ZNF223, ZNF224, ZNF225, ZNF226, ZNF227, ZNF230, ZNF232, ZNF233, ZNF234, ZNF235, ZNF248, ZNF251, ZNF256, ZNF26,
ZNF267, ZNF268, ZNF277, ZNF280D, ZNF284, ZNF3, ZNF300, ZNF302, ZNF304, ZNF317, ZNF331, ZNF334, ZNF335, ZNF341, ZNF343, ZNF345, ZNF350, ZNF362, ZNF365, ZNF367, ZNF384, ZNF385B, ZNF394, ZNF395, ZNF407,
ZNF417, ZNF420, ZNF431, ZNF432, ZNF433, ZNF436, ZNF441, ZNF443, ZNF444, ZNF445, ZNF45, ZNF451, ZNF460, ZNF503, ZNF507, ZNF512B, ZNF518A, ZNF529, ZNF530, ZNF548, ZNF549, ZNF551, ZNF555, ZNF563, ZNF564,
ZNF565, ZNF566, ZNF567, ZNF569, ZNF57, ZNF580, ZNF587, ZNF589, ZNF600, ZNF605, ZNF606, ZNF608, ZNF609, ZNF611, ZNF614, ZNF618, ZNF629, ZNF638, ZNF668, ZNF682, ZNF684, ZNF687, ZNF688, ZNF689, ZNF691,
ZNF696, ZNF7, ZNF704, ZNF710, ZNF75D, ZNF764, ZNF768, ZNF77, ZNF771, ZNF775, ZNF776, ZNF780B, ZNF782, ZNF787, ZNF790, ZNF799, ZNF804B, ZNF821, ZNF827, ZNF837, ZNF839, ZNFX1, ZNHIT2, ZNHIT6, ZNRD2,
ZNRF1, ZNRF3, ZPR1, ZRANB3, ZSCAN1, ZSCAN2, ZSCAN22, ZSCAN31, ZSCAN9, ZSWIM1, ZSWIM5, ZSWIM8, ZUP1, ZZEF1, ZZZ3
